# protein carboxyl O-methyltransferase activity

Organism: Sus scrofa
Source: Gene Ontology annotations
Aspect: molecular function
Evidence codes: IEA electronic annotation

Catalysis of the transfer of a methyl group to a carboxyl group on a protein.

Genes annotated directly (1):
- DCPH1 (damage control phosphatase 1): enables, IEA

Further genes annotated to more specific terms (10):
- ICMT (isoprenylcysteine carboxyl methyltransferase)
- LOC100520426
- LOC100625764 (leucine carboxyl methyltransferase 1-like)
- LOC100626661 (leucine carboxyl methyltransferase 1)
- LOC100739557 (leucine carboxyl methyltransferase 1)
- LOC110255302 (putative leucine carboxyl methyltransferase 1)
- LOC110255326 (leucine carboxyl methyltransferase 1)
- PCMT1 (protein-L-isoaspartate (D-aspartate) O-methyltransferase)
- PCMTD1 (protein-L-isoaspartate (D-aspartate) O-methyltransferase domain containing 1)
- PCMTD2 (protein-L-isoaspartate (D-aspartate) O-methyltransferase domain containing 2)

Identifier: GO:0051998
Synonyms: protein carboxyl methyltransferase activity
Parent terms: is a protein methyltransferase activity; is a carboxyl-O-methyltransferase activity
Child terms with annotated genes: protein C-terminal carboxyl O-methyltransferase activity (7); protein-L-isoaspartate (D-aspartate) O-methyltransferase activity (3); protein-glutamate O-methyltransferase activity (1)
